Organism: Homo sapiens
Source: CellMarker 2.0
Tissue: Kidney
Condition: normal

Marker genes (3):
- AQP1 (aquaporin 1 (Colton blood group)): review (PMID 34843404)
- S100A4 (S100 calcium binding protein A4): review (PMID 34843404)
- SLC14A1 (solute carrier family 14 member 1 (Kidd blood group)): review (PMID 34843404)

Cell type: Descending vasa recta cell, Kidney
Papers: How Many Cell Types Are in the Kidney and What Do They Do. Annual review of physiology 2021 (PMID 34843404)
